Organism: Candidozyma auris
Source: Gene Ontology annotations
Aspect: molecular function
Evidence codes: IEA electronic annotation

Genes annotated directly (1):
- B9J08_002623: enables, IEA

GO term: beta-tubulin binding
Binding to the microtubule constituent protein beta-tubulin.
Identifier: GO:0048487
Synonyms: beta tubulin binding
Parent terms: is a tubulin binding
